regulation of eating behavior (GO:1903998)
Caenorhabditis elegans, WormEnrichr library GO Biological Process AutoRIF

Set type: genes linked to the term through PubMed papers that mention both

Genes (113):
aak-2 age-1 aho-3 alfa-1 atgl-1 bca-2 C54G4.4 ceh-28 ceh-36 cha-1 clec-151 clec-29 clec-34 clk-1 cmd-1 cye-1 daf-12 daf-16 daf-18 daf-2 daf-3 daf-7 daf-9 dbl-1 del-3
del-7 eat-2 eat-5 egl-17 egl-19 egl-30 egl-4 egl-45 elc-2 F46C5.9 fat-5 fat-6 fat-7 flp-13 flp-17 flp-18 flp-2 flp-21 flp-5 fos-1 frpr-4 glp-1 glr-1 hen-1 hif-1
hlh-30 hsf-1 ifg-1 ins-1 ins-7 ipla-2 isp-1 jun-1 kgb-1 kin-29 let-23 lid-1 lig-4 lin-3 lin-42 mdt-15 mef-2 mev-1 mgl-1 mgl-2 mgl-3 mod-1 mxl-3 nhr-136 nhr-153
nhr-154 nhr-206 nhr-207 nhr-208 nhr-209 nhr-49 nhr-67 nlp-1 nlp-12 nlp-22 nlp-24 nlp-9 npr-1 npr-17 npr-18 npr-4 npr-5 npr-9 ocr-2 odr-10 odr-3 rab-7 rha-2 rheb-1 ser-1
ser-3 ser-6 ser-7 sir-2.1 skn-1 slo-1 srh-234 tax-6 tyra-3 unc-2 unc-36 vhl-1 zag-1
